# glucose-1-phosphate thymidylyltransferase activity

Organism: Escherichia coli K-12
Source: Gene Ontology annotations
Aspect: molecular function
Evidence codes: IBA biological aspect of ancestor; IDA direct assay; IEA electronic annotation

Catalysis of the reaction: alpha-D-glucose 1-phosphate + dTTP = diphosphate + dTDP-glucose.

Genes annotated directly (2):
- rfbA (glucose-1-phosphate thymidylyltransferase 1): enables, IDA PMID:11697907; IEA; IBA
- rffH (glucose-1-phosphate thymidylyltransferase 2): enables, IDA PMID:7559340; IEA; IBA

Identifier: GO:0008879
Parent terms: is a nucleotidyltransferase activity
